Organism: Mus musculus
Source: Gene Ontology annotations
Aspect: biological process
Evidence codes: IGI genetic interaction; IMP mutant phenotype

Genes annotated directly (3):
- Pafah1b1 (platelet-activating factor acetylhydrolase, isoform 1b, subunit 1): involved in, IMP PMID:23533177
- Foxf2 (forkhead box F2): acts upstream of or within, IGI with Foxf1 (occurs in colon epithelium) PMID:16439479; IMP (occurs in colon epithelium) PMID:16439479
- Celsr1 (cadherin, EGF LAG seven-pass G-type receptor 1): acts upstream of or within, IMP (occurs in inner ear) PMID:12842012

Further genes annotated to more specific terms (2):
Cthrc1 Vangl2

GO term: establishment of planar polarity of embryonic epithelium
Coordinated organization of groups of cells in the plane of an embryonic epithelium, such that they all orient to similar coordinates.
Identifier: GO:0042249
Parent terms: is a establishment of planar polarity
Child terms with annotated genes: establishment of planar polarity involved in neural tube closure (2)
